Disease: immunodeficiency 98
Species: Homo sapiens
Database: Rat Genome Database disease ontology annotations
Description: A combined T cell and B cell immunodeficiency that is characterized by recurrent infections associated with lymphoproliferation and autoinflammation in the first decade of life and that has material basis in hemizygous mutation in the TLR8 gene on chromosome Xp22.
Identifier: DOID:0061068
Synonyms: IMD98; inflammation, neutropenia, bone marrow failure, and lymphoproliferation caused by TLR8; INFLTR8; X-linked immunodeficiency 98 with autoinflammation
Parent terms: is a X-linked recessive disease; is a combined T cell and B cell immunodeficiency; is a Hereditary Autoinflammatory Diseases
Evidence codes: IAGP association of genotype and phenotype

Genes annotated directly (2):
- FASLG (Fas ligand): IAGP from ClinVar PMID:28492532
- TLR8 (toll like receptor 8): IAGP from OMIM
